Organism: Homo sapiens
Source: miEAA, Cellular miRNAome Highly expressed mature

microRNAs (11):
hsa-miR-22-3p hsa-miR-99b-5p hsa-miR-10a-5p hsa-miR-21-5p hsa-miR-30a-5p hsa-miR-92a-3p hsa-miR-191-5p hsa-let-7a-5p hsa-miR-100-5p hsa-let-7f-5p hsa-miR-10b-5p

microRNA set: Highly expressed in Renal epithelial cell
